Organism: Mus musculus
Source: Gene Ontology annotations
Aspect: biological process
Further genes annotated only to more specific terms: 1901
Evidence codes: IEA electronic annotation

Genes annotated directly (1):
- Ttc5 (tetratricopeptide repeat domain 5): involved in, IEA

GO term: positive regulation of RNA metabolic process
Any process that activates or increases the frequency, rate or extent of the chemical reactions and pathways involving RNA.
Identifier: GO:0051254
Synonyms: positive regulation of RNA metabolism; up regulation of RNA metabolic process; up-regulation of RNA metabolic process; upregulation of RNA metabolic process
Parent terms: is a positive regulation of macromolecule metabolic process; is a regulation of RNA metabolic process
Regulates: positively regulates RNA metabolic process
Child terms with annotated genes: positive regulation of mitochondrial RNA catabolic process (3); RNA destabilization (106); positive regulation of RNA biosynthetic process (1762); positive regulation of mRNA metabolic process (151); positive regulation of tRNA metabolic process (1); positive regulation of rRNA processing (10); positive regulation of miRNA metabolic process (65)
